Gene set: 15757864-Table2
Species: Homo sapiens
Database: Harmonizome dataset GeneSigDB Published Gene Signatures
Study: PMID:15757864
Link: http://genesigdb.org/genesigdb/signaturedetail.jsp?signatureId=15757864-Table2
Set type: PubMedID
Association: gene-PubMedID associations by PubMedID of publication reporting gene signature
Measurement: association by data aggregation

Genes (29):
ADGRG6 ANXA4 ARG2 ARL6IP1 CCN2 CCND1 CD200 CRABP2 EMP3 H2BC21 IL27RA ITGA1 JUN KRT19 LIPA MALL MAOA MBOAT2 NPC1 NR1D2 PDLIM1 PLAT PRLR RBPMS SORBS2
SOX4 TMBIM6 TSPAN1 TTR
